# CASC7 (argonaute RISC catalytic component 2)

Organism: Homo sapiens
Source: LncTarD

Positively regulated targets (2):
- miR-30c: Spinal cord ischemia-reperfusion injury, sponge, apoptosis process(-); PMID 29571256
- ING3 (inhibitor of growth family member 3): Colorectal cancer, ceRNA(miR-21), cell proliferation(-);cell migration(-); PMID 28954383
